Organism: Mus musculus
Source: Gene Ontology annotations
Aspect: biological process
Evidence codes: IGI genetic interaction

Genes annotated directly (2):
- Birc2 (baculoviral IAP repeat-containing 2): acts upstream of or within, IGI with Tnf PMID:21052097; IGI with Ripk1 PMID:21052097
- Map3k7 (mitogen-activated protein kinase kinase kinase 7): acts upstream of or within, IGI with Tnf PMID:21052097; IGI with Ripk1 PMID:21052097

GO term: negative regulation of ripoptosome assembly involved in necroptotic process
Any process that stops, prevents or reduces the frequency, rate or extent of ripoptosome assembly involved in a necroptotic process.
Identifier: GO:1902443
Synonyms: down regulation of ripoptosome assembly involved in necroptosis; down-regulation of ripoptosome assembly involved in necroptosis; downregulation of ripoptosome assembly involved in necroptosis
Parent terms: is a negative regulation of protein-containing complex assembly
Regulates: negatively regulates ripoptosome assembly involved in necroptotic process
